# TG(15:0/24:1(15Z)/22:0)

Organism: Homo sapiens
Source: Harmonizome dataset HMDB Metabolites of Enzymes
Set type: metabolite
Association: protein-metabolite associations by manual literature curation
Measurement: association by literature curation

Genes (34):
APOA1, APOA4, APOA5, APOB, APOC3, APOE, CD36, CEL, CES1, CETP, CPT1A, CPT1B, CPT2, DGAT1, DGAT2, LIPA, LIPC, LIPE, LIPF, LIPG, LPL, MGLL, MOGAT1, MOGAT2, MOGAT3,
MTTP, P4HB, PLB1, PNLIP, PNLIPRP1, PNLIPRP2, PNPLA3, PNPLA4, SLC27A1

Link: http://www.hmdb.ca/metabolites/HMDB43370
